Term: sublingual gland
Species: Rattus norvegicus
Database: TISSUES (Jensen lab), knowledge channel; confidence from 1 to 5
Description: Gland situated or administered under the tongue; the smallest of the three salivary glands, occurring in pairs, predominantly mucous in type, and draining into the oral cavity through 10 to 30 sublingual ducts.
Identifier: BTO:0001315
Parent terms: is a salivary gland
Aspect: BrendaTissueOBO

Genes annotated directly (1):
- Galnt10 (polypeptide N-acetylgalactosaminyltransferase 10): confidence 4, UniProtKB-RC
